GO term: 3'-nucleotidase activity
Species: Sus scrofa
Database: Gene Ontology annotations
Description: Catalysis of the reaction: a 3'-ribonucleotide + H2O = a ribonucleoside + phosphate.
Identifier: GO:0008254
Synonyms: 3' nucleotidase activity
Parent terms: is a nucleotidase activity
Aspect: molecular function
Evidence codes: IBA biological aspect of ancestor; IEA electronic annotation

Genes annotated directly (3):
- BPNT2 (3'(2'), 5'-bisphosphate nucleotidase 2): enables, IBA; IEA
- NT5C (5', 3'-nucleotidase, cytosolic): enables, IEA
- NT5M (5',3'-nucleotidase, mitochondrial): enables, IEA
